positive regulation of lipid storage (GO:0010884)
Homo sapiens, miEAA, GO Annotations mature

microRNAs (2):
hsa-miR-10b-5p, hsa-miR-34a-5p
